# Glc3Man9GlcNAc2 oligosaccharide glucosidase activity

Organism: Rattus norvegicus
Source: Gene Ontology annotations
Aspect: molecular function
Evidence codes: EXP inferred from experiment; IBA biological aspect of ancestor; IEA electronic annotation; ISO sequence orthology

Catalysis of the exohydrolysis of the non-reducing terminal glucose residue in the mannosyl-oligosaccharide Glc(3)Man(9)GlcNAc(2).

Genes annotated directly (1):
- Mogs (mannosyl-oligosaccharide glucosidase): enables, EXP PMID:1885588; IEA; IBA; ISO

Identifier: GO:0004573
Synonyms: mannosyl-oligosaccharide glucosidase (processing A-glucosidase I) activity; trimming glucosidase I
Parent terms: is a alpha-glucosidase activity
